GCM2 (GCM transcription factor 2)
Homo sapiens, ChEA3 tissue library, cervix

Content: genes co-expressed with the factor in samples of this tissue

Co-expressed genes (300):
ACTA2, OR7E31P, GSTM1, NPM1P43, OR6M3P, AC007677.2, MRAP, RP11-656G20.1, FDPSP4, CYP2G2P, CCDC3, TTC4P1, AC012501.3, AC125634.1, BEND3P2, NXF3, AC011295.1, PKD1L3, BRD3OS, FAM135B, SLC38A3, CROCC2, RP11-727A23.8, DMBT1, AC104389.32,
LRRC37A15P, HMGN2P47, OR7E13P, RP3-454G6.2, DBH, RP11-569D9.5, AC006115.6, GHRHR, LSM1P1, FAM74A3, DGKK, RAET1L, NKX2-2, GOLGA2P2Y, OR8B1P, RP11-1396O13.1, HMGN2P20, OR2A42, HNRNPA3P7, CTB-161M19.2, RP11-192I24.1, RP11-231I13.2, TPM1, SPATA20P1, REM1,
RP11-475I24.9, FAM25C, HLA-W, FOXI2, LRRC9, DCDC2C, HMGN2P30, OR7E12P, RP11-98F19.1, MOXD2P, CYP4A11, RP4-803A2.2, RP3-511B24.5, MRPS6P2, OR5H8, TEX12, RP1-20N18.10, R3HDM2P1, COX7BP2, ALG1L2, AC007228.8, NUTF2P3, ENPP7P1, CR392000.1, AL450992.6,
IGHD, KDM4E, DPT, AC007283.4, VWFP1, SLC9C2, MUC5B, LRCOL1, PAH, CTD-2207L17.1, RP11-69H7.2, WFIKKN2, RP11-1281K21.2, TRAV8-3, RP11-15B24.5, CGNL1, RP11-351O2.2, CALML3, C3orf85, RP11-576N17.3, TUBAP4, TCL1B, HNRNPA1P76, RP11-241I20.5, FOXS1,
CKS1BP7, TPTE2, DNM1P51, RP11-294C11.3, OR7E106P, OR8B6P, PRR13P1, RP11-218C23.1, FEZF2, RP11-144C15.1, GPR55, RP11-100G15.12, RP11-583F24.7, AC018804.6, IGKV1D-13, AC007389.1, AC073464.7, R3HDM2, FUT4, CFTR, ADAM6, GLYATL1P1, BLID, RP11-58C22.1, RP11-322N21.2,
ENPP7P2, YWHAEP7, MYL9, MS4A15, DEFA5, MYBPC1, RHOXF1P1, RP11-613H2.1, GS1-259H13.13, RP4-809F18.1, PCBP3, HHATL, OR51B5, HMGB1P35, SIGLEC17P, RASA4DP, FLG, CTB-20D2.1, RP11-502M1.1, RP1-302G2.5, RP11-402P6.9, HSFY2, TSSK1B, RPL23AP49, SPTLC1P1,
RP11-848P1.9, HLF, TM4SF18, GRIFIN, INHCAP, INSL6, RP11-360D2.1, RBBP4P2, IGKJ3, RP11-241F15.7, PRAC2, RP11-506K19.1, PARP4P3, RP11-231C14.6, TMEM191B, TEX21P, FAM238A, SSUH2, CTD-2666L21.1, MUCL3, RP11-157L3.6, UBE2Q2P16, RP11-294C11.9, NUTF2P6, HCG22,
RP11-132M7.2, ENO4, PDE4DIPP4, FIGNL2, IGHE, NBPF5P, IGHEP2, RAB6C-AS1, IGKV1-6, RP11-108M9.5, PINK1, RP11-686G8.1, SAA2-SAA4, RP11-74M13.5, XX-FW81066F1.2, RP11-403P17.5, OR3A2, ITLN2, ZFP92, FAM90A1, ADAM20P1, ITGA9, MUC3A, C1QTNF9, PNOC,
RNY4P13, LILRP2, AC130709.1, RP11-481L19.2, SYT14P1, CALCB, LINC02572, RP11-335G20.7, ENPP7P8, RP11-402G3.5, RP11-507K12.1, OR52V1P, LINC02881, UGT2B7, H2BP2, LGALS9C, GUCY2C, GOLGA8M, RP11-464D20.2, ADAM20, CCDC196, CRNN, AC131097.4, RP11-146B14.1, AC213203.1,
NRXN1, AC244489.1, CTB-16J4.1, OR5BK1P, RP11-1036E20.7, GSTM4, TRAJ54, FBXL13, IGF2, LAMP5, TPBGL, TMEM229A, TMC3, AC016582.2, TRAJ53, ST13P10, NKX6-2, GJA5, RAB40AL, CSNK2A3, MRPL35P3, ADRB3, NIPA2P1, CYP4F24P, RNF186,
RP5-937E21.8, SLC25A18, SMIM2, RFX4, OR4A40P, TTC36, ADIRF, FER1L6, DSG1, ULK4P3, PFN1P10, OR7E101P, PGAM2, CSNK1G1, OR5AH1P, SCG3, RP11-369J21.13, RP11-457D20.2, SPDYE15, RP11-404P21.9, CCDC179, RP11-32B5.2, OR5BT1P, OR51C1, RP11-182J1.14,
NR2E3, RP11-15B24.3, GPAA1P1, RFLNA, PGBD4P3, AC055876.1, VSTM2A, PRSS51, RP11-986G18.3, GPR79P, AC144568.4, CEACAM20, TRGV1, CSNK1A1P1, NLRP3P1, RP11-65B7.2, FAM3D, PDZK1P1, RP11-382B18.5, LDC1P, ETNK2, PLGLB2, RP11-166N6.3, COCH, IGKJ2
